Organism: Danio rerio
Source: Alliance of Genome Resources curated wild-type expression
Aspect: zebrafish anatomy

Genes expressed here (135):
- abcc4 (ATP binding cassette subfamily C member 4 (PEL blood group)): (Hatching:Long-pec, RNA in situ); (Hatching:Long-pec, RNA in situ) PMID:25173977; 4 more
- aldh2.2 (aldehyde dehydrogenase 2 family member, tandem duplicate 2): (Hatching:Long-pec, RNA in situ); (Pharyngula:High-pec, RNA in situ)
- arfip2b (ARF interacting protein 2b): (Pharyngula:Prim-15, RNA in situ); (Pharyngula:Prim-25, RNA in situ)
- arxa (aristaless related homeobox a): (Pharyngula:Prim-15, RNA in situ) PMID:23244389; (Pharyngula:Prim-5, RNA in situ) PMID:23244389
- atp1b2a (ATPase Na+/K+ transporting subunit beta 2a): (Pharyngula:Prim-15, RNA in situ); (Pharyngula:Prim-25, RNA in situ)
- bckdk (branched chain keto acid dehydrogenase kinase): (Pharyngula:Prim-25, RNA in situ); (Pharyngula:Prim-15, RNA in situ)
- brd2a (bromodomain containing 2a): (Pharyngula:High-pec, RNA in situ) PMID:18402692
- c2cd4a (C2 calcium dependent domain containing 4A): (Pharyngula:Prim-15, RNA in situ) PMID:33492421
- cad (carbamoyl-phosphate synthetase 2, aspartate transcarbamylase, and dihydroorotase): (Hatching:Long-pec, RNA in situ); (Pharyngula:High-pec, RNA in situ)
- cadm2a (cell adhesion molecule 2a): (Pharyngula:Prim-25, RNA in situ); (Pharyngula:Prim-15, RNA in situ)
- capns1b (calpain, small subunit 1 b): (Pharyngula:Prim-15, RNA in situ); (Pharyngula:Prim-25, RNA in situ)
- cbsb (cystathionine beta-synthase b): (Pharyngula:Prim-15, RNA in situ); (Pharyngula:Prim-25, RNA in situ); 2 more
- ccn2a (cellular communication network factor 2a): (Pharyngula:Prim-25, RNA in situ); (Pharyngula:High-pec, RNA in situ); 2 more
- ccng2 (cyclin G2): (Pharyngula:Prim-15, RNA in situ); (Pharyngula:Prim-25, RNA in situ)
- cd164 (CD164 molecule, sialomucin): (Pharyngula:Prim-15, RNA in situ); (Pharyngula:Prim-25, RNA in situ)
- cldn7b (claudin 7b): (Hatching:Long-pec, RNA in situ); (Pharyngula:High-pec, RNA in situ)
- ctrb.1 (chymotrypsinogen B, tandem duplicate 1): (Pharyngula:High-pec, RNA in situ); (Hatching:Long-pec, RNA in situ)
- ddx21 (DExD-box helicase 21): (Hatching:Long-pec, RNA in situ); (Pharyngula:High-pec, RNA in situ)
- dre-mir-375-1 (microRNA 375-1): (Pharyngula:Prim-5, RNA in situ) PMID:17676975
- dre-mir-375-2 (microRNA 375-2): (Pharyngula:Prim-5, RNA in situ) PMID:17676975
- elapor1 (endosome-lysosome associated apoptosis and autophagy regulator 1): (Pharyngula:High-pec, RNA in situ); (Hatching:Long-pec, RNA in situ)
- etv4 (ETS variant transcription factor 4): (Pharyngula:Prim-15, RNA in situ); (Segmentation:26+ somites, RNA in situ); 3 more
- fev (FEV transcription factor, ETS family member): (Pharyngula:Prim-5, RNA in situ) PMID:23591790
- fgf24 (fibroblast growth factor 24): (Pharyngula:Prim-5, RNA in situ) PMID:17942484
- fgfr2 (fibroblast growth factor receptor 2): (Pharyngula:Prim-5, RNA in situ) PMID:17942484
- foxa1 (forkhead box A1): (Hatching:Long-pec, RNA in situ) PMID:27077952; (Pharyngula:High-pec, RNA in situ) PMID:16322560
- foxa3 (forkhead box A3): (Pharyngula:Prim-25, RNA in situ) PMID:33192543; (Pharyngula:Prim-5, RNA in situ) PMID:18367159; 13 more
- foxo1a (forkhead box O1 a): (Pharyngula:Prim-5, RNA in situ) PMID:17993506
- gata4 (GATA binding protein 4): (Pharyngula:Prim-5, RNA in situ) PMID:18635606
- gata6 (GATA binding protein 6): (Pharyngula:Prim-5, RNA in situ) PMID:18635606; (Pharyngula:High-pec, RNA in situ); 1 more
- gcga (glucagon a): (Pharyngula:Prim-25, RNA in situ) PMID:23835295; (Pharyngula:Prim-25, RNA in situ); 7 more
- gdf6a (growth differentiation factor 6a): (Pharyngula:Prim-15, RNA in situ); (Pharyngula:High-pec, RNA in situ); 2 more
- ghrl (ghrelin and obestatin prepropeptide): (Hatching:Long-pec, RNA in situ) PMID:20080751; (Hatching:Long-pec, RNA in situ) PMID:17335795; 4 more
- gja1b (gap junction protein alpha 1b): (Pharyngula:Prim-25, RNA in situ)
- glo1 (glyoxalase 1): (Hatching:Long-pec, RNA in situ); (Pharyngula:High-pec, RNA in situ)
- hdlbpa (high density lipoprotein binding protein a): (Pharyngula:High-pec, RNA in situ); (Hatching:Long-pec, RNA in situ)
- hepacam2 (HEPACAM family member 2): (Pharyngula:Prim-15, RNA in situ); (Pharyngula:Prim-25, RNA in situ)
- hgfa (hepatocyte growth factor a): (Hatching:Long-pec, RNA in situ) PMID:23935514; (Pharyngula:High-pec, RNA in situ) PMID:23935514; 1 more
- hgfb (hepatocyte growth factor b): (Pharyngula:Prim-15, RNA in situ) PMID:23935514; (Pharyngula:High-pec, RNA in situ) PMID:23935514; 1 more
- hhex (hematopoietically expressed homeobox): (Pharyngula:Prim-5, RNA in situ) PMID:17507405; (Pharyngula:Prim-5, RNA in situ) PMID:18635606; 12 more
- hkdc1 (hexokinase domain containing 1): (Pharyngula:Prim-25, RNA in situ); (Pharyngula:Prim-15, RNA in situ)
- hmox1b (heme oxygenase 1b): (Segmentation:20-25 somites, RNA in situ); (Pharyngula:Prim-5, RNA in situ); 3 more
- hoxa4a (homeobox A4a): (Pharyngula:Prim-15, RNA in situ); (Pharyngula:Prim-25, RNA in situ)
- hoxb8a (homeobox B8a): (Pharyngula:Prim-15, RNA in situ); (Hatching:Long-pec, RNA in situ); 2 more
- hoxc8a (homeobox C8a): (Hatching:Long-pec, RNA in situ); (Pharyngula:High-pec, RNA in situ)
- hps1 (HPS1 biogenesis of lysosomal organelles complex 3 subunit 1): (Hatching:Long-pec, RNA in situ); (Pharyngula:High-pec, RNA in situ)
- hs3st1l1 (heparan sulfate (glucosamine) 3-O-sulfotransferase 1-like1): (Pharyngula:Prim-25, RNA in situ) PMID:17075882
- hs6st1b (heparan sulfate 6-O-sulfotransferase 1b): (Pharyngula:Prim-25, RNA in situ) PMID:17075883
- hsd11b2 (hydroxysteroid 11-beta dehydrogenase 2): (Pharyngula:Prim-25, RNA in situ); (Pharyngula:Prim-15, RNA in situ)
- hspd1 (heat shock protein family D (Hsp60) member 1): (Pharyngula:High-pec, RNA in situ); (Pharyngula:Prim-15, RNA in situ); 2 more
- hspe1 (heat shock protein family E (Hsp10) member 1): (Pharyngula:Prim-25, RNA in situ); (Pharyngula:Prim-15, RNA in situ)
- id2a (inhibitor of DNA binding 2a): (Pharyngula:Prim-25, RNA in situ); (Pharyngula:Prim-15, RNA in situ)
- idh3b (isocitrate dehydrogenase (NAD(+)) 3 non-catalytic subunit beta): (Hatching:Long-pec, RNA in situ); (Pharyngula:High-pec, RNA in situ)
- im:7142877 (im:7142877): (Pharyngula:Prim-15, RNA in situ); (Pharyngula:High-pec, RNA in situ); 2 more
- im:7152659 (im:7152659): (Pharyngula:Prim-15, RNA in situ); (Pharyngula:Prim-25, RNA in situ)
- inka1a (inka box actin regulator 1a): (Hatching:Long-pec, RNA in situ); (Pharyngula:High-pec, RNA in situ)
- ins (preproinsulin): (Hatching:Long-pec, RNA in situ) PMID:20080751; (Hatching:Long-pec, RNA in situ) PMID:39824192; 24 more
- isl1a (ISL LIM homeobox 1a): (Pharyngula:Prim-25, RNA in situ); (Pharyngula:Prim-5, RNA in situ) PMID:20122912; 17 more
- jag2b (jagged canonical Notch ligand 2b): (Pharyngula:Prim-25, RNA in situ) PMID:15830385
- kcnip3b (potassium voltage-gated channel interacting protein 3b): (Pharyngula:Prim-15, RNA in situ) PMID:17450605; (Pharyngula:Prim-15, RNA in situ); 5 more
- kl (klotho): (Pharyngula:Prim-5, RNA in situ) PMID:22885518; (Hatching:Long-pec, RNA in situ) PMID:22885518
- lnx2a (ligand of numb-protein X 2a): (Pharyngula:Prim-15, RNA in situ) PMID:26392552
- lrfn5a (leucine rich repeat and fibronectin type III domain containing 5a): (Pharyngula:Prim-15, RNA in situ); (Pharyngula:Prim-25, RNA in situ)
- lrrc8da (leucine rich repeat containing 8 VRAC subunit Da): (Pharyngula:Prim-25, RNA in situ); (Pharyngula:Prim-15, RNA in situ)
- lsr (lipolysis stimulated lipoprotein receptor): (Pharyngula:Prim-15, RNA in situ) PMID:18654634
- met (MET proto-oncogene, receptor tyrosine kinase): (Pharyngula:High-pec, RNA in situ) PMID:23935514; (Pharyngula:Prim-15, RNA in situ) PMID:23935514
- mnx1 (motor neuron and pancreas homeobox 1): (Pharyngula:Prim-5, RNA in situ) PMID:22426004; (Pharyngula:Prim-15, RNA in situ) PMID:22426004
- mnx2a (motor neuron and pancreas homeobox 2a): (Pharyngula:Prim-5, RNA in situ) PMID:15063174; (Pharyngula:Prim-15, RNA in situ) PMID:17942484; 1 more
- mpp1 (MAGUK p55 scaffold protein 1): (Pharyngula:Prim-15, RNA in situ); (Pharyngula:Prim-25, RNA in situ)
- mst1 (macrophage stimulating 1): (Hatching:Long-pec, RNA in situ); (Pharyngula:High-pec, RNA in situ)
- mthfd1b (methylenetetrahydrofolate dehydrogenase (NADP+ dependent) 1b): (Pharyngula:High-pec, RNA in situ); (Hatching:Long-pec, RNA in situ)
- mtr (5-methyltetrahydrofolate-homocysteine methyltransferase): (Hatching:Long-pec, RNA in situ); (Pharyngula:High-pec, RNA in situ)
- mybbp1a (MYB binding protein (P160) 1a): (Pharyngula:High-pec, RNA in situ); (Hatching:Long-pec, RNA in situ)
- myca (MYC proto-oncogene, bHLH transcription factor a): (Pharyngula:Prim-25, RNA in situ); (Hatching:Long-pec, RNA in situ); 3 more
- neurod1 (neuronal differentiation 1): (Hatching:Long-pec, RNA in situ) PMID:26494903; (Pharyngula:Prim-15, RNA in situ) PMID:23835295; 5 more
- nfasca (neurofascin homolog (chicken) a): (Pharyngula:Prim-15, RNA in situ); (Pharyngula:Prim-25, RNA in situ)
- nkx2.2a (NK2 homeobox 2a): (Pharyngula:Prim-5, RNA in situ) PMID:11161572; (Pharyngula:Prim-5, RNA in situ) PMID:20122919
- nkx6-1 (NK6 homeobox 1): (Pharyngula:Prim-5, RNA in situ) PMID:20122912; (Pharyngula:Prim-5, RNA in situ) PMID:15456722
- nkx6-2 (NK6 homeobox 2): (Pharyngula:Prim-25, RNA in situ) PMID:17307034; (Pharyngula:Prim-5, RNA in situ) PMID:20122912
- nr5a2 (nuclear receptor subfamily 5, group A, member 2): (Hatching:Long-pec, RNA in situ) PMID:27474396; (Hatching:Pec-fin, RNA in situ) PMID:27474396; 1 more
- nucb2b (nucleobindin 2b): (Pharyngula:Prim-25, RNA in situ); (Pharyngula:Prim-15, RNA in situ); 2 more
- olfm2a (olfactomedin 2a): (Pharyngula:Prim-15, RNA in situ); (Pharyngula:Prim-25, RNA in situ)
- pax4 (paired box 4): (Pharyngula:Prim-15, RNA in situ) PMID:23244389; (Pharyngula:Prim-5, RNA in situ) PMID:23244389
- pax6b (paired box 6b): (Pharyngula:Prim-5, immunohistochemistry) PMID:20177065; (Pharyngula:Prim-5, RNA in situ) PMID:11161572; 6 more
- pdia2 (protein disulfide isomerase family A, member 2): (Hatching:Long-pec, RNA in situ); (Pharyngula:High-pec, RNA in situ)
- pdx1: (Pharyngula:Prim-5, immunohistochemistry) PMID:22537488; (Pharyngula:Prim-25, RNA in situ) PMID:24967912; 24 more
- pgrmc1 (progesterone receptor membrane component 1): (Pharyngula:High-pec, RNA in situ); (Pharyngula:Prim-25, RNA in situ); 2 more
- phb2b (prohibitin 2b): (Hatching:Long-pec, RNA in situ); (Pharyngula:High-pec, RNA in situ)
- pigh (phosphatidylinositol glycan anchor biosynthesis, class H): (Pharyngula:Prim-25, RNA in situ); (Pharyngula:Prim-15, RNA in situ)
- pik3ip1 (phosphoinositide-3-kinase interacting protein 1): (Pharyngula:Prim-15, RNA in situ); (Pharyngula:Prim-25, RNA in situ)
- plpp7a (phospholipid phosphatase 7a (inactive)): (Pharyngula:Prim-25, RNA in situ); (Pharyngula:Prim-15, RNA in situ)
- pmm2 (phosphomannomutase 2): (Pharyngula:High-pec, RNA in situ); (Hatching:Long-pec, RNA in situ)
- ppdpfa: (Pharyngula:Prim-15, RNA in situ) PMID:19067490
- ppdpfb: (Pharyngula:Prim-15, RNA in situ); (Pharyngula:Prim-25, RNA in situ)
- prdx3 (peroxiredoxin 3): (Pharyngula:High-pec, RNA in situ); (Hatching:Long-pec, RNA in situ)
- prlra (prolactin receptor a): (Pharyngula:Prim-5, RNA in situ) PMID:16339273
- prox1a (prospero homeobox 1a): (Pharyngula:Prim-15, RNA in situ) PMID:20011517; (Pharyngula:Prim-15, RNA in situ); 11 more
- prss1 (serine protease 1): (Pharyngula:High-pec, RNA in situ) PMID:27474396
- ptf1a (pancreas associated transcription factor 1a): (Pharyngula:Prim-15, RNA in situ) PMID:17942484; (Pharyngula:Prim-15, RNA in situ); 6 more
- pwp2h (PWP2 small subunit processome component): (Hatching:Long-pec, RNA in situ); (Pharyngula:High-pec, RNA in situ)
- renbp (renin binding protein): (Pharyngula:Prim-25, RNA in situ); (Pharyngula:Prim-15, RNA in situ)
- rfx6 (regulatory factor X, 6): (Pharyngula:Prim-15, RNA in situ) PMID:20040487
- rgs4 (regulator of G protein signaling 4): (Pharyngula:Prim-25, RNA in situ); (Pharyngula:Prim-15, RNA in situ); 2 more
- rims2a (regulating synaptic membrane exocytosis 2a): (Pharyngula:Prim-25, RNA in situ); (Pharyngula:Prim-15, RNA in situ)
- rpl23a (ribosomal protein L23a): (Hatching:Long-pec, RNA in situ) PMID:23697888
- rpl36a (ribosomal protein L36A): (Hatching:Long-pec, RNA in situ) PMID:23697888
- rprmb (reprimo, TP53 dependent G2 arrest mediator candidate b): (Pharyngula:Prim-5, RNA in situ) PMID:17450605; (Pharyngula:Prim-25, RNA in situ); 1 more
- rrad (Ras-related associated with diabetes): (Hatching:Long-pec, RNA in situ); (Pharyngula:Prim-25, RNA in situ); 2 more
- rspo3 (R-spondin 3): (Hatching:Long-pec, RNA in situ); (Pharyngula:Prim-25, RNA in situ); 2 more
- rwdd3 (RWD domain containing 3): (Pharyngula:Prim-15, RNA in situ); (Pharyngula:Prim-25, RNA in situ)
- sb:cb226 (sb:cb226): (Pharyngula:High-pec, RNA in situ); (Hatching:Long-pec, RNA in situ); 2 more
- sb:cb793 (sb:cb793): (Pharyngula:Prim-25, RNA in situ); (Pharyngula:High-pec, RNA in situ); 2 more
- scg3 (secretogranin III): (Pharyngula:Prim-15, RNA in situ); (Pharyngula:High-pec, RNA in situ); 2 more
- scg5 (secretogranin V): (Pharyngula:Prim-15, RNA in situ); (Pharyngula:Prim-25, RNA in situ); 2 more
- scgn (secretagogin, EF-hand calcium binding protein): (Pharyngula:Prim-5, RNA in situ) PMID:32156735
- sephs3 (selenophosphate synthetase 3): (Pharyngula:High-pec, RNA in situ); (Hatching:Long-pec, RNA in situ)
- slc1a4 (solute carrier family 1 member 4): (Pharyngula:Prim-25, RNA in situ); (Pharyngula:Prim-15, RNA in situ)
- slc4a2b (solute carrier family 4 member 2b): (Pharyngula:Prim-25, RNA in situ); (Pharyngula:Prim-15, RNA in situ)
- slc51a (solute carrier family 51 member A): (Pharyngula:Prim-15, RNA in situ); (Pharyngula:Prim-25, RNA in situ)
- smox (spermine oxidase): (Pharyngula:Prim-25, RNA in situ); (Pharyngula:Prim-15, RNA in situ)
- sox4b (SRY-box transcription factor 4b): (Pharyngula:Prim-25, RNA in situ) PMID:16055112; (Pharyngula:Prim-15, RNA in situ) PMID:20040487; 2 more
- sox9b (SRY-box transcription factor 9b): (Hatching:Long-pec, RNA in situ) PMID:22537488; (Hatching:Long-pec, RNA in situ) PMID:25915126
- spon1b (spondin 1b): (Pharyngula:High-pec, RNA in situ); (Pharyngula:Prim-25, RNA in situ); 2 more
- sst1.1 (somatostatin 1, tandem duplicate 1): (Pharyngula:Prim-25, RNA in situ); (Pharyngula:Prim-15, RNA in situ)
- sst2 (somatostatin 2): (Hatching:Long-pec, RNA in situ) PMID:20080751; (Pharyngula:Prim-15, RNA in situ) PMID:23835295; 5 more
- st3gal7 (ST3 beta-galactoside alpha-2,3-sialyltransferase 7): (Pharyngula:Prim-25, RNA in situ) PMID:25534026; (Pharyngula:Prim-25, RNA in situ)
- susd2 (sushi domain containing 2): (Pharyngula:Prim-25, RNA in situ); (Pharyngula:Prim-15, RNA in situ)
- tbc1d4 (TBC1 domain family, member 4): (Pharyngula:Prim-25, RNA in situ); (Pharyngula:Prim-15, RNA in situ)
- tfeb (transcription factor EB): (Pharyngula:Prim-25, RNA in situ) PMID:21932325
- tm4sf4 (transmembrane 4 L six family member 4): (Pharyngula:Prim-25, RNA in situ) PMID:21750032
- traf4a (tnf receptor-associated factor 4a): (Pharyngula:Prim-15, RNA in situ) PMID:15749085
- tspan7 (tetraspanin 7): (Pharyngula:Prim-25, RNA in situ); (Pharyngula:Prim-15, RNA in situ)
- txnipa (thioredoxin interacting protein a): (Hatching:Long-pec, RNA in situ); (Pharyngula:High-pec, RNA in situ)
- vamp2 (vesicle-associated membrane protein 2): (Pharyngula:Prim-15, RNA in situ); (Hatching:Long-pec, RNA in situ); 2 more
- zgc:174888 (zgc:174888): (Pharyngula:Prim-25, RNA in situ); (Pharyngula:Prim-15, RNA in situ)

Further genes annotated to more specific terms (17):
tbx2b pcsk2 scinlb cpe anxa4 dkk3b pnoca myt1b map3k15 etv1 jag1b pcsk1 rab3da cdx4 gpr22a ca5a dachb

Structure: pancreatic bud
Embryonic structure that develops from the pancreas primordium and develops into the pancreas.  At Prim-5 the buds are located between the dorsal aorta and the posterior cardinal vein.
Identifier: ZFA:0001390
Synonyms: pancreatic buds
Parent terms: is a anatomical entity; is a embryonic structure; part of pancreatic system
Child terms with annotated genes: anterior pancreatic bud (10); posterior pancreatic bud (40)
